Relations of Homo sapiens DDTL in curated interaction databases, through Pathway Commons

DDTL interacts with ARHGDIA (BioGRID) [PMID 24981860]; CCNF (BioGRID) [PMID 33729478]; CSTB (BioGRID) [PMID 24981860]; CYCS (BioGRID) [PMID 24981860]; MDH1 (BioGRID) [PMID 24981860]; MTPN (BioGRID) [PMID 24981860]; NUP43 (BioGRID) [PMID 32344865]; PFDN6 (BioGRID) [PMID 22939629]; PPP2CA (BioGRID) [PMID 22939629]; PSME2 (BioGRID) [PMID 22939629]; RPS28 (BioGRID) [PMID 24981860]; TBCA (BioGRID) [PMID 24981860]; TRIM24 (IntAct/BioGRID) [PMID 24981860]; TRIM67 (BioGRID) [PMID 36215168]; XPO1 (BioGRID) [PMID 22939629].